Organism: Homo sapiens
Source: Harmonizome dataset WikiPathways Pathways 2014
Set type: pathway

Genes (15):
- CYP3A4 (cytochrome P450 family 3 subfamily A member 4)
- UGT1A1 (UDP glucuronosyltransferase family 1 member A1)
- SLCO1B1 (solute carrier organic anion transporter family member 1B1)
- ABCG2 (ATP binding cassette subfamily G member 2 (JR blood group))
- CES1 (carboxylesterase 1)
- APC (APC regulator of Wnt signaling pathway)
- LOC100653057
- BCHE (butyrylcholinesterase)
- CYP3A5 (cytochrome P450 family 3 subfamily A member 5)
- UGT1A10 (UDP glucuronosyltransferase family 1 member A10)
- ABCC1 (ATP binding cassette subfamily C member 1 (ABCC1 blood group))
- NPC1 (NPC intracellular cholesterol transporter 1)
- ABCC2 (ATP binding cassette subfamily C member 2)
- CES2 (carboxylesterase 2)
- UGT1A9 (UDP glucuronosyltransferase family 1 member A9)

Set: Irinotecan Pathway(Homo sapiens)
Link: http://www.wikipathways.org/instance/WP229_r68389
